Organism: Candidozyma auris
Source: Gene Ontology annotations
Aspect: biological process
Evidence codes: IEA electronic annotation

Genes annotated directly (1):
- B9J08_000614: acts upstream of or within, IEA

GO term: ascospore wall assembly
The aggregation, arrangement and bonding together of a set of components to form an ascospore wall. During sporulation in Ascomycota, each ascospore nucleus becomes surrounded by a specialized spore wall, formed by deposition of spore wall components in the lumenal space between the outer and inner leaflets of the prospore membrane. An example of this process is found in Saccharomyces cerevisiae.
Identifier: GO:0030476
Parent terms: is a developmental process involved in reproduction; is a spore wall assembly; is a fungal-type cell wall assembly; is a meiotic cell cycle process; part of ascospore wall biogenesis
